Gene list: Myosin I complex
Species: Homo sapiens
Database: Enrichr library Jensen COMPARTMENTS
Set type: proteins located in a subcellular compartment
Resource: http://compartments.jensenlab.org/

Genes (61):
ADGRL3, ALPK1, ARPC1A, ASPN, BAIAP2L1, BBS2, CABP1, CABP5, CALM1, CALM2, CALM3, CARMIL1, CARMIL2, CARMIL3, CDC42, CFL1, CLINT1, CNN3, EMD, FNDC3A, GAP43, INPP5B, IPO5, IPO7, KDM1A,
LMO7, MGAM, MTPN, MYH1, MYO1A, MYO1B, MYO1C, MYO1D, MYO1E, MYO1F, MYO1G, MYO1H, MYO5A, MYO5C, MYOC, MYOD1, MYOF, NELFCD, NLRP2, PHIP, PLEK, POLI, RBSN, RPS17, RRN3,
SIKE1, SLA2, SRC, STK24, TBL1XR1, TMOD4, TMSB4X, WAS, WDTC1, WIPF1, YJU2B
